# decreased protein localization to actomyosin contractile ring during mitosis

Organism: Schizosaccharomyces pombe
Source: PomBase single-locus phenotype annotations

A cell phenotype observed in the vegetative growth phase of the life cycle in which the localization of a protein to the actomyosin contractile ring is decreased during mitosis.

Genes whose perturbation gives this phenotype (5):
- sds23 (protein sds23): sds23delta (deletion, microscopy) PMID:31553675
- cdc15 (F-BAR domain protein Cdc15): cdc15-3A (amino_acid_mutation, Not assayed or wild type, microscopy) PMID:33357436
- imp2 (F-BAR domain protein Imp2): imp2-11E (amino_acid_mutation, Not assayed or wild type, microscopy) PMID:34402513; imp2-17E (amino_acid_mutation, Knockdown, microscopy) PMID:34402513
- cdc12 (cytokinetic formin Cdc12): cdc12-6A (amino_acid_mutation, Not assayed or wild type, microscopy) PMID:29343550; cdc12-6D (amino_acid_mutation, Not assayed or wild type, microscopy) PMID:29343550
- arc1 (ARP2/3 actin-organizing complex WD repeat subunit Sop2): sop2-1 (amino_acid_mutation, Not assayed or wild type, microscopy) PMID:8978670

Further genes annotated to more specific terms (3):
pxl1, clp1, arp3

Identifier: FYPO:0005467
Synonyms: decreased protein localisation to actomyosin contractile ring during mitosis; decreased protein localization to actomyosin contractile ring during mitosis during vegetative growth; decreased protein localization to actomyosin contractile ring during mitotic nuclear division; decreased protein localization to actomyosin contractile ring involved in mitotic cytokinesis during mitosis; decreased protein localization to cytokinetic contractile ring during mitosis; decreased protein localization to mitotic contractile ring during mitosis
Parent terms: is a decreased protein localization to actomyosin contractile ring
Child terms with annotated genes: decreased protein localization to actomyosin contractile ring during mitotic anaphase (4)
